# Failure to Thrive

Organism: Homo sapiens
Source: DisGeNET, all sources
Class: Disease or Syndrome

Score 0.3 or more (6):
- ABL1 (ABL proto-oncogene 1, non-receptor tyrosine kinase)
- TCN2 (transcobalamin 2)
- RNF13 (ring finger protein 13)
- AP1B1 (adaptor related protein complex 1 subunit beta 1)
- GOT2 (glutamic-oxaloacetic transaminase 2)
- SLC5A6 (solute carrier family 5 member 6)

Score 0.1 to 0.3 (734):
IGF1, ERCC6, RMRP, CFTR, CYP11B2, LIG4, MPV17, SCNN1G, SLC4A1, HMGA2, LEMD3, SAR1B, CHD7, ACADS, ALDOB, AVPR2, CYP11A1, DGUOK, DHCR7, EEF1A2, EPRS1, ERCC2, ERCC3, FH, GLI1,
HRAS, IL2RG, KCNJ1, LAMC2, NR3C2, MVK, POLG, POMC, RAG1, RAG2, SLC2A2, SLC5A1, SLC12A1, STAT3, SURF1, NSD2, DGAT1, PREPL, BCAP31, SPINK5, CIT, MTO1, FBXL4, PYCR2, MBTPS2,
UBA5, ASXL3, G6PC3, ASXL1, AARS1, ABCA3, ACO2, ACOX1, ACTA1, ACTB, ACTG1, ACVR1, ADA, ADAR, ADK, JAG1, AGXT, NR0B1, AHCY, AK2, AKT1, ALAD, ALOX12B, ALPL, SLC25A4,
AQP2, ARCN1, ARVCF, ASAH1, ASCL1, ASL, ASNS, ASS1, ATM, RERE, ATP5F1A, ATP6V1A, ATP6V1E1, ATP7B, AUH, BAAT, BCS1L, BMPR1A, BRCA1, BRAF, BRCA2, BTK, CA2, CA12, CACNA1A,
CACNA1B, CASP8, CASR, CAV1, CD3D, CD79A, CD79B, LRBA, CDC6, CHRM3, CHRNG, CLCNKA, CLCNKB, CLTC, COL6A1, COL6A2, COL6A3, COL7A1, COMT, COX6B1, COX7B, COX8A, COX10, COX15, CPS1,
CREBBP, CTBP1, CTNS, CYB5A, CYP17A1, CYP24A1, CYP27B1, DDB2, DDOST, DHCR24, DKC1, DLD, DNM1, DNMT3B, DPYD, SLC26A3, DSP, ECHS1, EGFR, EP300, EPHX1, ERCC4, ERCC5, EVC, EXT1,
EXT2, FAH, FBN1, FCGR2A, FGD1, FGF12, FGFR1, FLNA, FMR1, FOS, FUCA1, FUT8, GABRB2, GABRD, GABRG2, GALC, GALE, GALT, GATA6, GATM, GBA1, GBE1, GCDH, GCK, GH1,
GHR, GJA1, GNAO1, GNAS, GNB1, GP1BB, GRIA4, GRIN2D, GYS2, HADHA, HADHB, HADH, HBA1, HBA2, HCCS, HCFC1, HLA-DQA1, HLA-DQB1, HNRNPH2, HPD, HSD11B2, HSD17B4, IARS1, IGF1R, IGHM,
IGHMBP2, RBPJ, IGLL1, IKBKB, IL2RB, IL7R, INS, PDX1, ITGA7, ITGB4, STT3A, JAK3, KCNA1, KCNA2, KCNB1, KCNJ6, KCNJ10, KCNJ11, KRAS, KRT5, KRT14, LAMA3, LAMB3, LBR, LCK,
LETM1, LIPA, LMNA, EPCAM, SMAD4, MARS1, MBL2, MC2R, MDH2, MECP2, MGAT2, CIITA, MIPEP, KMT2A, MPI, MT-ATP6, MT-ND1, MT-ND2, MT-ND3, MT-ND4, MT-ND5, MT-ND6, MTR, MTRR, MT-TK,
MT-TL1, MT-TN, MT-TS1, MT-TV, MT-TW, MMUT, MYH3, MYH7, MYL2, NDP, NDUFA1, NDUFA2, COXFA4, NDUFA6, NDUFA9, NDUFA10, NDUFB3, NDUFB8, NDUFB9, NDUFB10, NDUFS1, NDUFS2, NDUFS3, NDUFV1, NDUFS4,
NDUFS6, NDUFS8, NDUFV2, NEUROD2, NFE2L2, NFIX, NFKB2, NONO, NOTCH1, NOTCH2, PNP, NTRK2, OCRL, ORC1, ORC4, OTC, PRDX1, PARN, PCCA, PCCB, PCSK1, PDE6D, PDHA1, PEX1, PEX6,
PEX10, PEX12, PEX13, PEX14, ATP8B1, PGM3, SLC25A3, PIK3CA, PIK3R1, PKP1, PLAGL1, PLEC, PLP1, PMM2, EXOSC9, PPARG, PPM1B, PPP1CB, PPP3CA, PRF1, MAP2K1, PRSS1, TMPRSS15, PSMB4, PSMB8,
PSMB9, PTEN, PEX19, PEX2, PEX5, PYCR1, ALDH18A1, RAD21, RAP1A, RAP1B, RARB, RELB, RET, RFX5, RFXAP, RIT1, ROBO1, RPL5, RPS19, RREB1, RYR1, SALL1, MSMO1, SC5D, ATXN7,
SCN2A, SCN3A, SCN8A, SCNN1A, SCNN1B, SCO1, SDHA, SDHB, SDHC, SDHD, SFTPB, SFTPC, SKI, SKIC2, SLC1A2, SLC3A1, SLC6A8, SLC10A2, SLC12A3, SLC34A1, SLC22A5, SMARCA2, SMARCC2, SMARCD2, SMPD1,
SON, SOX9, AKR1D1, SRP54, SSR4, STAR, CDKL5, STXBP1, ABCC8, MAP3K7, TALDO1, TBX1, TAFAZZIN, TCF4, TCF3, TCOF1, TERT, TFAM, TGFB1, TGM1, NKX2-1, TPM2, TPM3, TRIO, TTN,
HIRA, UFD1, KDM6A, VDR, WHCR, NELFA, WNT2B, XPA, XPC, YWHAG, ZAP70, ZIC3, PCGF2, BSND, MOGS, NUP214, KMT2D, AP3B2, MKKS, RBM10, SMC1A, CDC45, GNPAT, OFD1, PEX3,
KCNAB2, AGPS, DEGS1, CASK, RFXANK, ABCB11, RIPK1, PEX11B, SUCLG1, SUCLA2, DPM1, BANF1, DPM2, HESX1, SYNGAP1, SYNJ1, ST3GAL5, PHOX2B, SLC7A7, PIGQ, USP8, SMC3, HACD1, AIMP1, SNAP29,
PLAA, NRXN1, COG1, PEX16, TJP2, CYP7B1, MED17, TBX4, PMPCB, MPDU1, POLR1C, SEC24C, SKIC3, LPIN2, KIAA0586, PTDSS1, KIAA0753, NR1H4, SCO2, FARSB, DNM1L, ARPC1B, LRPPRC, SLC25A13, SLC25A15,
ALG3, CD96, ZMPSTE24, TCIRG1, SEC23B, AGPAT2, TXNRD2, RBCK1, STAMBP, EBP, CLDN16, TBR1, STAG2, RAI1, WDR4, CPLX1, POLR3A, MRPL3, POLG2, PNKP, B4GALT7, VPS45, EXOSC8, DOLK, NLRP1,
CNKSR2, FASTKD2, TRAK1, RAB3GAP1, KIF1B, NFASC, AGTPBP1, SZT2, GPR161, ETHE1, TGDS, KAT6B, NNT, ATP6V0A2, ORC6, AMACR, NUP62, NIPBL, NDUFAF3, PARS2, MMACHC, NECAP1, SETBP1, CNTNAP2, TCTN3,
ABCA12, PHGDH, HIBCH, VPS33B, TINF2, SLC17A5, BSCL2, CYFIP2, LAT, AHDC1, NFU1, MMADHC, TRAC, ACAD9, NDUFAF4, BLNK, SNX10, SLC25A24, RRM2B, IL21R, ATP6V0A4, NEUROG3, CDON, GMNN, YARS2,
NDUFA13, MRPS7, POLR1D, NDUFAF1, MRPS2, SBDS, TACO1, PIGP, TMEM216, TIMMDC1, DACT1, POMP, ACTL6B, HIKESHI, UFC1, LARS1, LIPT1, DYNC2LI1, OTUD6B, PTRH2, WWOX, RTEL1, MAP3K20, FGFRL1, NDUFB11,
DLL4, TRIT1, NCAPG2, TRMT10C, SARS2, TMEM70, DYNC2I1, PNPO, SETD5, FOXRED1, SLC39A4, OSGEP, PEX26, PACS1, WDR11, NGLY1, ERMARD, MCTP2, LMBRD1, TMEM165, TMEM126B, HDAC8, NDUFA12, KLHL7, NSMCE3,
MRAP, LRRC8A, TWNK, MCCC1, RARS2, HYMAI, LYRM4, SELENON, ARID1B, AARS2, COG6, ARHGAP31, TRMT5, DOCK6, ZSWIM6, EPG5, NLRC4, IL21, ALOXE3, ELAC2, VIPAS39, PIEZO2, FAM111A, ELMO2, MRPS14,
PRDM16, CDH23, MCCC2, SMOC1, STRA6, SIL1, DCLRE1C, ARV1, ACD, CPLANE1, ALG8, FTO, ALG12, NDUFAF5, GNPTAB, CARS2, EFL1, SLC25A22, SUGCT, ALG9, ARMC5, EHMT1, CAMKMT, CLMP, CSPP1,
DHDDS, NUBPL, HSD3B7, PUS1, SLC19A3, TRIM8, CDT1, COA8, COG8, MEGF10, MCEE, COX4I2, GPT2, ORAI1, SERAC1, COX14, PNPT1, LHX4, UBE3B, OTULIN, LYRM7, SLC39A13, MTRFR, ATPAF2, RFT1,
NDUFAF2, COG7, TIMM50, NACC1, ADAT3, SLC46A1, NUS1, COX20, TWIST2, ANTXR2, CYP2R1, MTFMT, EARS2, MICOS13, NDUFA11, PROKR2, GLYCTK, EVC2, NADK2, DNAJC21, VPS37A, NDUFAF6, AMER1, SLC34A3, SIK1,
SGO1, NAGS, MMAA, ARX, UBR1, ACSF3, FLCN, STT3B, CERS3, JMJD1C, PTF1A, NALCN, KANSL1, SLC13A5, CAVIN1, EOGT, PNPLA1, FAM149B1, MMAB, GPIHBP1, STING1, NEXMIF, ZFP57, NIPAL4, HCN1,
NDUFS7, NHLRC2, KIF7, MYMK, ALG11, PET100, KLLN, RNU4ATAC, OCLN

Score below 0.1, mostly text-mined (102):
- PAPPA2 (pappalysin 2)
- SHOX (SHOX homeobox)
- STAT5B (signal transducer and activator of transcription 5B)
- IGFALS (insulin like growth factor binding protein acid labile subunit)
- HTC2 (hypertrichosis 2 (generalized, congenital))
- CSF2 (colony stimulating factor 2)
- CSF3 (colony stimulating factor 3)
- GHRHR (growth hormone releasing hormone receptor)
- IGFBP3 (insulin like growth factor binding protein 3)
- IL6 (interleukin 6)
- NPPC (natriuretic peptide C)
- PAFAH1B1 (platelet activating factor acetylhydrolase 1b regulatory subunit 1)
- POU1F1 (POU class 1 homeobox 1)
- NOD2 (nucleotide binding oligomerization domain containing 2)
- ACP5 (acid phosphatase 5, tartrate resistant)
- ALB (albumin)
- ABCD1 (ATP binding cassette subfamily D member 1)
- APOB (apolipoprotein B)
- C5 (complement C5)
- CD19 (CD19 molecule)
- CSH1 (chorionic somatomammotropin hormone 1)
- CSH2 (chorionic somatomammotropin hormone 2)
- CTNNB1 (catenin beta 1)
- ERCC1 (ERCC excision repair 1, endonuclease non-catalytic subunit)
- FCGR2B (Fc gamma receptor IIb)
- FGFR3 (fibroblast growth factor receptor 3)
- G6PC1 (glucose-6-phosphatase catalytic subunit 1)
- GPR17 (G protein-coupled receptor 17)
- NR3C1 (nuclear receptor subfamily 3 group C member 1)
- GTF2H1 (general transcription factor IIH subunit 1)
- GTF2H2 (general transcription factor IIH subunit 2)
- GTF2H3 (general transcription factor IIH subunit 3)
- GTF2H4 (general transcription factor IIH subunit 4)
- BRF1 (BRF1 general transcription factor IIIB subunit)
- HIP1 (huntingtin interacting protein 1)
- HLCS (holocarboxylase synthetase)
- NR4A1 (nuclear receptor subfamily 4 group A member 1)
- HOXB@ (homeobox B cluster)
- IGF2 (insulin like growth factor 2)
- IGHD (immunoglobulin heavy constant delta)
- IL7 (interleukin 7)
- KRT6A (keratin 6A)
- LAMA2 (laminin subunit alpha 2)
- MC3R (melanocortin 3 receptor)
- MC4R (melanocortin 4 receptor)
- MRC1 (mannose receptor C-type 1)
- MYC (MYC proto-oncogene, bHLH transcription factor)
- PAX7 (paired box 7)
- PGF (placental growth factor)
- PLOD1 (procollagen-lysine,2-oxoglutarate 5-dioxygenase 1)
- PRL (prolactin)
- PROP1 (PROP paired-like homeobox 1)
- PYY (peptide YY)
- QARS1 (glutaminyl-tRNA synthetase 1)
- REN (renin)
- RING1 (ring finger protein 1)
- RNF2 (ring finger protein 2)
- SLC20A1 (solute carrier family 20 member 1)
- SOD1 (superoxide dismutase 1)
- SOX3 (SRY-box transcription factor 3)
- STXBP2 (syntaxin binding protein 2)
- TBCE (tubulin folding cofactor E)
- TSHR (thyroid stimulating hormone receptor)
- SLC35A2 (solute carrier family 35 member A2)
- UROD (uroporphyrinogen decarboxylase)
- WAS (WASP actin nucleation promoting factor)
- XRCC4 (X-ray repair cross complementing 4)
- MKRN3 (makorin ring finger protein 3)
- HSD17B8 (hydroxysteroid 17-beta dehydrogenase 8)
- EIF2B2 (eukaryotic translation initiation factor 2B subunit beta)
- MSC (musculin)
- NTN1 (netrin 1)
- ABCG2 (ATP binding cassette subfamily G member 2 (JR blood group))
- GDF15 (growth differentiation factor 15)
- CUL7 (cullin 7)
- HDAC6 (histone deacetylase 6)
- VPS26C (VPS26 endosomal protein sorting factor C)
- EMG1 (EMG1 N1-specific pseudouridine methyltransferase)
- SPINT2 (serine peptidase inhibitor, Kunitz type 2)
- PLK4 (polo like kinase 4)
- POFUT1 (protein O-fucosyltransferase 1)
- RBFOX2 (RNA binding fox-1 homolog 2)
- ACAD8 (acyl-CoA dehydrogenase family member 8)
- DESI1 (desumoylating isopeptidase 1)
- FOXP3 (forkhead box P3)
- CYCS (cytochrome c, somatic)
- MED18 (mediator complex subunit 18)
- TTC19 (tetratricopeptide repeat domain 19)
- TASP1 (taspase 1)
- VARS2 (valyl-tRNA synthetase 2, mitochondrial)
- CENPT (centromere protein T)
- CCDC8 (coiled-coil domain containing 8 subunit of 3M complex)
- NLRP12 (NLR family pyrin domain containing 12)
- WDR20 (WD repeat domain 20)
- TRMT10A (tRNA methyltransferase 10A)
- MRGPRF (MAS related GPR family member F)
- HT (Hashimoto thyroiditis)
- SLC35G1 (solute carrier family 35 member G1)
- GTF2H5 (general transcription factor IIH subunit 5)
- PLF (Pulmonary function)
- H19-ICR
- LINC02605 (long independently transcribed non-coding RNA 2605)

UMLS: C0015544
